Disease: autosomal dominant thrombophilia due to protein S deficiency
Species: Xenopus tropicalis
Database: Alliance of Genome Resources disease annotations
Description: A protein S deficiency characterized by reduced serum protein S levels and recurrent venous thrombosis that has material basis in heterozygous mutation in the PROS1 gene on chromosome 3q11.1.
Identifier: DOID:0111900
Synonyms: hereditary thrombophilia due to protein S deficiency, autosomal dominant; THPH5
Parent terms: is a autosomal dominant disease; is a protein S deficiency
Evidence codes: IEA electronic annotation

Associated genes (1):
- pros1 (protein S): implicated via orthology, IEA based on PROS1 (Hsa)
